Heme biosynthesis
Rattus norvegicus, PANTHER Pathway, Enrichment Map gene sets

Identifier: P02746
Note: members projected from human orthologs

Genes (8):
- Alad (aminolevulinate dehydratase)
- Cpox (coproporphyrinogen oxidase)
- Eprs1 (glutamyl-prolyl-tRNA synthetase 1)
- Fech (ferrochelatase)
- Hmbs (hydroxymethylbilane synthase)
- Ppox (protoporphyrinogen oxidase)
- Qars1 (glutaminyl-tRNA synthetase 1)
- Urod (uroporphyrinogen decarboxylase)
